Organism: Homo sapiens
Source: ChEA3 tissue library, liver
Content: genes co-expressed with the factor in samples of this tissue

Co-expressed genes (300):
NR2C1, CLK4, NIT2, MTARC2, CFHR2, ZNF10, ATF7IP2, PON1, ENOSF1, ERMARD, TAPT1, ABCG5, SPRYD4, ADHFE1, DCUN1D4, RIDA, TUBE1, C3P1, BDH2, SHLD2P1, MPC1, CDO1, PMPCB, STRADB, EVA1A,
PFKFB1, RP5-966M1.6, PROZ, CLYBL, PAN2, ACADL, FYB2, ZNF181, ACOT12, COA5, PON3, SHFL, ECI2, PHYH, ZNF700, CHPT1, KLKB1, ETFRF1, DEPDC7, CYB5A, AMBP, CSAD, PLIN5, AZGP1, SLC25A20,
FAHD2A, N4BP2L1, BHMT2, ASGR1, SPP2, C8B, TPMT, BCHE, CRLS1, CYP2J2, MCEE, SCML1, SDHD, NAT2, ZNF684, ARG1, GPHRB, ABCA5, ECHDC2, SERPINC1, CYP2C9, ISOC1, SIRT5, DNAJC25, TMEM220,
SLC25A27, FAM76B, TRMT11, AGXT2, GCKR, EBAG9, KMO, FAM20A, DECR1, CBR4, ALDH8A1, PRODH2, BCKDHB, PAH, NADK2, ALDH2, SLC25A13, ECHDC1, SLC17A3, TEX30, GRB14, AQP7, ADI1, BDH1, ADK,
CYP39A1, CCDC198, SMIM14, C4BPB, GLYAT, NR1H4, SLC22A3, GAS2, ADH1A, GCFC2, TDO2, ACSM2B, LECT2, FANCL, MMUT, HAO1, ACAT1, MTHFS, F12, HMGCL, FMO3, LCAT, ALAD, PIPOX, HSD17B6,
CYP4F3, AADAT, AADAC, CFHR3, ACSM2A, CXCL2, HEY2, HNMT, APCS, AIG1, IDNK, SLCO1B3, TRPM8, MTRES1, SMIM19, CFHR1, HSD17B4, CIDEB, ORMDL1, CCDC28A, TCEA3, RGN, ACADM, CDNF, AGMO,
HIBCH, SEPSECS, BCO2, PBLD, HGFAC, GYS2, ST3GAL6, GCGR, MOCS2, CYP4V2, GBA3, FMO4, PDSS2, FOLH1B, MRPL32, CDC37L1, SLC17A1, MST1L, HIBADH, BPHL, ABCG2, ADH6, ZMAT1, CAT, ERI2,
N4BP2L2, CYP4F12, MGST2, SERPINA4, SCP2, LACTB2, COX11, CYP4F2, QDPR, AMY2B, DCAF8, RBP5, SFXN2, SLC28A1, GLYATL1, COQ10A, OCIAD1, ABHD18, CTSO, CYP2C8, DAO, C11orf71, FH, UPB1, AMT,
GEN1, TMT1A, FXYD1, IGIP, ASGR2, GATM, ACAA2, PROC, SHMT1, AFM, CYP4A11, CYP2A6, A1BG, FTCD, PI4K2B, NDUFAF1, PLPBP, CEPT1, NDRG2, FOLH1, VXN, GOLGA8N, ORM2, WDR59, NUDT13,
GBP7, GALT, KNG1, SAT2, ATPAF1, SLC17A2, CNGA1, PHYHD1, LPAL2, APOF, GSDMB, TCAIM, ECHS1, PANK1, ANGPTL6, RP4-583P15.15, HPR, NHLRC3, DHODH, OTC, ODR4, FETUB, GSTZ1, GTF2IRD2B, SLC10A1,
MIA2, TRPV1, NDFIP1, SERPINA11, PCCA, GRAMD1C, ZNF385B, ADH4, ALDH5A1, SAR1B, GKAP1, NAPEPLD, BLNK, LYRM1, RWDD3, AZGP1P1, MICU3, EPHX2, UGP2, ARL14EP, OGDHL, HHEX, ALB, SLC7A9, AKR1C6P,
RUNDC3B, MST1P2, THNSL1, RBP4, PIGV, ACOX2, CYP27A1, DMGDH, SLC27A5, GC, PCMTD2, MFSD8, SMLR1, DDO, MTARC1, DIO1, EHHADH, SEC31B, AKR1C4, ADH1B, TTC31, AGBL2, AGTR1, F13B, TTPA

Transcription factor: MTERF2 (mitochondrial transcription termination factor 2)
